abnormality of pyrimidine metabolism
Homo sapiens, Harmonizome dataset HPO Gene-Disease Associations

An abnormality of a pyrimidine base metabolic process. (Human Phenotype Ontology, HP_0004353)

Link: http://compbio.charite.de/hpoweb/showterm?id=HP:0004353
Set type: phenotype
Association: gene-phenotype associations by mapping disease genes to disease phenotypes
Measurement: association by data aggregation

Genes (11):
ARG1, ASL, ASS1, DPYD, DPYS, FANCA, FANCC, FANCD2, FANCE, SLC7A7, UMPS
